Organism: Homo sapiens
Source: DIANA-TarBase v9

Targets supported by HITS-CLIP (5):
CEP68 MMADHC OST4 SELENOI TM4SF1

Targets supported by HITS-CLIP, PAR-CLIP (1):
MAML1

Targets supported by PAR-CLIP (190):
TIPARP, STK38, WASL, ABCF2, USP38, YWHAG, TOGARAM1, GNAS, SFT2D2, SLC38A1, DAG1, PAPOLA, PDLIM5, RBMS2, CBX3, GTF2A1, SENP1, PPTC7, DYNLL2, CARM1, HECTD1, REST, RORB, UBE2W, PDE7A,
NFE2L3, GOLM2, SCAF11, ARL6IP5, ANKRD40, C1orf21, DIS3, ANKRD17, CDKL5, SENP5, CDC73, RGS1, SOAT1, BMPR2, ZNF644, TGOLN2, HIVEP2, ZFYVE21, AP2A1, BIRC6, CHMP1B, RBM33, SMAD3, CEP97, CREBL2,
NOTCH2, SMG7, MAPK1, SACS, NBN, IRF2, DCAF6, TBL1XR1, EFR3A, PPP6C, RO60, KHSRP, CCNA2, ITGAV, EAF1, UBE2A, ZBED5, KRAS, ELAVL1, CYRIB, QTRT2, EIF4G2, OTUD1, BRD2, CD2AP,
NAA50, BBX, SACM1L, PDIK1L, JMY, NUDT21, CAPN15, EXOC1, ASB7, NR1H2, MTMR12, STT3B, AGO4, IKZF1, BRWD1, KMT2E, SMAD5, REV3L, ANKHD1-EIF4EBP3, FEM1C, RAB11A, THAP5, RASSF8, SRSF1, FBXO8,
YTHDF3, NAB1, CALM2, NCAPG, NF1, KIF5B, KPNA1, DISC1, PHIP, PPP1CC, STRN3, RUNX2, MAP3K2, RAD23B, TRIM28, ADAR, JARID2, TMEM35B, TM9SF3, CUX1, DRAM1, TRA2B, YME1L1, TMA16, USO1,
RAPGEF2, CARMIL1, GFM2, PPME1, RUFY2, GOLPH3, SUGP2, ADAM22, NSD3, ANKIB1, FAM76B, CDK6, CPEB4, MSL1, RHPN2, VMP1, CNOT4, DNAJB9, ABI1, HSPA9, CPSF7, SLC25A32, MARK2, CHD6, DDX3X,
XPO1, ZHX1, CHD5, IL2RB, RAB3GAP2, TNRC6B, FZD3, MSL2, PNRC2, FRS2, NFE2L2, BLTP1, SGTB, LCP1, SECISBP2L, HBP1, KLHL15, COL4A5, LARP4, NFKB1, LCOR, PSMB5, AGO3, SH3BP5L, CRK,
SAMTOR, CPEB2, WAC, SNRK, LMNB2, SLC25A38, SMG1, DENND1B, GAN, BTBD7, RMND5A, MAP3K3, ZNF652, TFG, RIC1

microRNA: hsa-miR-548y
